BL2786 (PSMC5)
Homo sapiens, Harmonizome dataset NURSA Protein Complexes

Set type: protein complex
Association: protein-protein complex associations by identification of protein in complex recovered using IP-MS
Measurement: protein complex by immuno-precipitation followed by mass spectrometry

Genes (179):
PTBP1, OGDH, DLAT, RFC2, TCOF1, ZC3HAV1, SLC46A3, HDAC1, TCP1, PBRM1, TARDBP, RAVER1, HSP90AB1, MRE11, SNRNP200, RFC1, SPTBN1, POLR1A, CCT7, SIN3A, NUP133, SUPT16H, EIF4A2, GTF2IRD2B, TPI1,
DDX5, RPLP0, TOP1, NAT10, DNM3, SCML2, POLR1G, EXOSC6, PATZ1, POLR2E, DDX39A, PCMT1, GRIPAP1, SMARCA5, SMARCB1, FHL3, IQGAP1, TOP1MT, KHSRP, PSMD5, RPL11, RPS3, RFC5, HSPA1B, VIM,
HSPA8, CCT2, WAC, PSMC5, DLST, MDC1, TUBA4A, ARID2, MKI67, PRPF19, XRCC6, RBBP7, PPFIA1, NOP58, PSMD14, BLM, WDR3, TOP3B, PKM, ARMC7, KIF23, CDC5L, NOP10, PCBP1, PSMC4,
PSMD6, POLR1E, CNOT1, NUMA1, RFC3, HNRNPK, EEF1A1, HSPA2, TUBA3E, CPAP, CHD8, SLTM, DNM2, HNRNPU, PCBP3, RAB33B, BAZ2A, TOP2A, MSH4, URB1, ACTG2, TEKT5, PARP4, KIFC1, POLR1B,
GTF2I, HSPA6, CKAP5, INTS1, HNRNPA2B1, RPS8, PHF8, HNRNPH1, PSMD1, EEF1A2, TOP2B, DBT, POLD1, ACTL6A, RANGAP1, SMARCC2, MAD1L1, SEPTIN9, UBAP2L, CLSPN, USP7, TUBB6, CCT8, EIF2S2, EEF1G,
DEK, RIF1, POLR1C, MAP7D3, SRP14, HSPA5, PSMD3, FN1, DNAJA1, PHF10, DSP, MYO1E, NOLC1, MATR3, DKC1, NPM1, U2AF1, TUBB4B, SF3B1, TBL3, ELOA, TUBA1C, ATR, MYO1H, ZC3H18,
CTTN, IFT81, CCAR2, TUBB2A, HCFC1, PSMC2, NSMF, PTPN4, RUVBL2, EPRS1, PDHX, DDX17, TUBB, NMNAT1, TANC1, ACTG1, GAPDH, ASPM, MVP, LMNA, PPFIA3, CCT4, HNRNPM, NHP2, FLNA,
GCN1, SQSTM1, SPTB, EEF1D
